positive regulation of lamellipodium assembly
Rattus norvegicus, Gene Ontology annotations

Any process that increases the rate, frequency or extent of the formation of a lamellipodium, a thin sheetlike extension of the surface of a migrating cell.

Identifier: GO:0010592
Parent terms: is a regulation of lamellipodium assembly; is a positive regulation of plasma membrane bounded cell projection assembly; is a positive regulation of lamellipodium organization
Regulates: positively regulates lamellipodium assembly
Aspect: biological process
Evidence codes: IBA biological aspect of ancestor; IEA electronic annotation; IMP mutant phenotype; ISO sequence orthology; ISS sequence or structural similarity

Genes annotated directly (19):
- Actr3 (actin related protein 3): involved in, IMP PMID:18256280; ISS; ISO
- Akirin1 (akirin 1): involved in, IEA; ISO
- Aqp1 (aquaporin 1): involved in, IMP PMID:19539607
- Arpc2 (actin related protein 2/3 complex, subunit 2): involved in, IMP PMID:15252126; ISO
- Atp7a (ATPase copper transporting alpha): involved in, IMP PMID:20671235
- Avil (advillin): involved in, ISS; IEA; ISO
- Brk1 (BRICK1 subunit of SCAR/WAVE actin nucleating complex): involved in, IBA; IEA; ISO
- Cfl1 (cofilin 1): involved in, IMP PMID:15252126
- Clrn1 (clarin 1): acts upstream of or within, ISO
- Dnm2 (dynamin 2): involved in, IMP PMID:14617821
- Frmd7 (FERM domain containing 7): acts upstream of or within, ISO
- Fscn1 (fascin actin-bundling protein 1): involved in, ISS; ISO
- Hdac4 (histone deacetylase 4): involved in, IMP PMID:24166750
- Hsp90aa1 (heat shock protein 90 alpha family class A member 1): involved in, IMP PMID:15302889
- Mstn (myostatin): involved in, ISS; IEA; ISO
- Mtor (mechanistic target of rapamycin kinase): acts upstream of or within, ISO
- Plce1 (phospholipase C, epsilon 1): involved in, ISS; ISO
- Rac1 (Rac family small GTPase 1): acts upstream of or within, ISO | involved in, IMP PMID:12105187; ISO
- Rac2 (Rac family small GTPase 2): involved in, IEA; ISO

Genes annotated directly: involved in, ISO (12):
- Wnt1 (Wnt family member 1)
- Carmil2 (capping protein regulator and myosin 1 linker 2)
- Cdc42 (cell division cycle 42)
- Cyfip1 (cytoplasmic FMR1 interacting protein 1)
- Ocln (occludin)
- Wasf2 (WASP family member 2)
- Nckap1 (NCK-associated protein 1)
- Auts2 (activator of transcription and developmental regulator AUTS2)
- Abi2 (abl-interactor 2)
- Actr2 (actin related protein 2)
- Pik3r1 (phosphoinositide-3-kinase regulatory subunit 1)
- Twf2 (twinfilin actin-binding protein 2)
